Gene class: Skin - Outer root sheath cells (cell type enriched in tissue)
Species: Homo sapiens
Database: Human Protein Atlas

Genes (245):
ABCA4, ABCC12, ABRACL, ADAM7, ADGRA3, ADGRB1, ADGRL3, AFAP1L2, AGMAT, ALDOB, AMTN, ANGPTL7, ANOS1, APOE, ARL15, ARPP21, ATG4B, ATP8A2, AUNIP, B4GALNT2, BARX2, BDNF, BEST4, BEX2, BFSP1,
BLACAT1, BNC2, CABYR, CACNG4, CALML3, CAPN14, CAPN8, CASK, CBLN2, CCDC34, CCNA1, CDKN2B, CFAP251, CFAP47, CGA, CHRDL2, CHRNB4, CHST2, CIB2, CLDN17, CLDN19, CLDN20, CMYA5, CNKSR3, CNTN4,
COL10A1, COPS9, CREB5, CREG2, CTNND2, CTXN1, CYFIP2, DAB1, DACH1, DDIT4, DMBT1, DNAH10, DNAJC22, DPF1, DPP10, DSC2, DYNAP, EDIL3, EFNA5, EFNB3, EHD3, EIF2B2, EIF2B3, ELAVL2, ENC1,
EPHA10, EPHB2, ERC2, ERICH5, FAM169A, FAM178B, FAM227A, FAM241B, FBXO16, FER1L5, FGF18, FHOD3, FOXE1, FOXI3, FYB2, FZD3, FZD7, FZD8, GABRB1, GCLM, GJA3, GJB2, GJB6, GPC5, GPR137C,
GPR78, GRIA1, GRP, H2BC11, H2BC4, H2BC8, HAGH, HHAT, HHIP, IFNE, IL31RA, ILDR2, ISM2, KCNH1, KCNH5, KCNH8, KCNK10, KIAA2012, KLHDC8A, KPNA7, KRT16, KRT17, KRT6A, KRT6B, KRT6C,
KRT75, KRT84, LAMP5, LAP3, LARGE2, LGR4, LGR5, LHX2, LINGO1, LIX1, LOC122455342, LPAR2, LRAT, LRATD1, LRRC15, LRRC3B, LURAP1L, LYPD6, MAP7D2, MARCKSL1, MARVELD3, MEIG1, MEST, MEX3A, MLLT11,
MSI1, MSLNL, MYCN, MYO3B, NCK2, NELL2, NOX5, NPPC, NUDT10, NYAP1, OGDHL, PAFAH1B3, PAK1, PARM1, PAX5, PCARE, PCDH11X, PCDH8, PCYT1B, PDZRN3, PGBD5, PHKA2, PINLYP, PIRT, PLCD1,
PLEKHG4B, PLPPR5, PPFIBP2, PPM1H, PPP1R1C, PROC, PRSS53, PTHLH, RASEF, RHBDL3, RIMBP2, RIMS2, RNF182, RTKN2, S100A2, SAMD5, SEC14L2, SELENOV, SERPINA1, SERPINA11, SERPINA3, SERPINA4, SEZ6L, SHF, SHISA2,
SLC10A4, SLC16A9, SLC1A6, SLC24A2, SLC27A6, SLC2A9, SLC30A3, SLC40A1, SLC4A1, SLC4A3, SLC5A8, SLC5A9, SLCO5A1, SMCO4, SMOC1, SMPDL3B, SOHLH2, SOSTDC1, SPECC1, SPINK13, SPSB4, STARD4, STRA6, SUSD4, TAGLN3,
TBC1D7, TCF7, TEKT5, TENM2, TM4SF1, TMC7, TMCC2, TMEM132A, TMEM163, TMPRSS11E, TMSB15A, TNIK, TNN, TRPM5, TRPS1, UNC5B, VRTN, WNK4, YWHAQ, ZNF365
